GO term: carbon catabolite repression of transcription
Species: Aspergillus nidulans FGSC A4
Database: Gene Ontology annotations
Description: A transcription regulation process in which the presence of one carbon source leads to a decrease in the frequency, rate, or extent of transcription of specific genes involved in the metabolism of other carbon sources. Carbon catabolite repression is a mechanism of genetic regulation which the accumulation of catabolites of one substance in the cell represses the formation of enzymes that contribute to the catabolism of other substances.
Identifier: GO:0045013
Synonyms: negative regulation of transcription by carbon catabolites
Parent terms: is a negative regulation of DNA-templated transcription; is a carbon catabolite regulation of transcription; is a carbon catabolite repression
Aspect: biological process
Evidence codes: IMP mutant phenotype

Genes annotated directly (2):
- creC: involved in, IMP PMID:10852476; IMP PMID:11442830; IMP PMID:11918805 | acts upstream of or within, IMP PMID:320455
- creB (protein creB): involved in, IMP PMID:11442830; IMP PMID:11918805 | acts upstream of or within, IMP PMID:320455
